Organism: Homo sapiens
Source: ChIP-Atlas target genes
Method: ChIP-seq peaks within 1 kb of the transcription start site, averaged over public experiments; at most 1,000 genes are listed

Genes ranked by mean peak score (1000):
NPAS4, IQSEC3, XKR7, MTRNR2L2, HMGN3, CELSR3, HTR5A, MTRNR2L8, RAB37, L1CAM, GLRA1, RANBP3, CPLX2, INSM2, ZNF607, CHGB, BARHL1, LHFPL5, TTC1, PAXBP1, ANAPC5, MTO1, KDM3A, CDIP1, ABCC6,
GDAP1L1, SPOP, POLR2J3, LEMD3, HDAC2, AATF, EPHA10, SNAP25, DNAJB2, PCNA, KATNA1, DNAJC6, SLC7A6OS, PRMT7, NTSR2, PMS2, AIMP2, LOC112694756, RBM28, PTPRS, CENPA, MED21, SLC12A5, RANBP3L, RNF130,
SCRT1, GCFC2, CHRNB2, RABGGTA, GSTA4, DHDDS, CCDC92B, RNF169, E2F6, HPCA, MOB4, UBE2Q1, HES3, RRN3, PIK3R3, IKZF3, NPPB, PMVK, ANAPC11, ALYREF, ZNF337, VGF, EVI5, SFMBT2, PRKDC,
MCM4, MED23, SCRT2, MAPK8IP2, TINF2, C10orf88, SLC39A3, NOL6, CHRM4, UNC80, STMN3, TMEM181, FOXN2, WDR36, RND1, ANKRD36, NDUFS7, NOC3L, KANSL3, LUC7L, MMP24, RPS7, PTPRN, IPO4, HBQ1,
EIF2D, GRM1, RFC1, CDCA7, PRMT5, DPP9, STX16, TEX19, CKLF-CMTM1, CKLF, USPL1, HMGB1, CDC16, ZFYVE27, PET117, KAT14, FANCL, USP37, RPL31, CNOT9, STAT3, SPAG4, KLF11, E2F3, POLR2C,
CDK5RAP1, LRRC8C, KCNK12, EIF4A3, IRF9, HEATR5A, SCGN, ODC1, DHRS4L2, AURKAIP1, SRRM3, SPATS2L, OGDHL, RSPH3, ANKRD36C, SF3A2, PLEKHJ1, PGRMC2, LMCD1, NSUN5, SNAP47, KAT5, JMJD4, DTD2, KDM8,
PLEKHM3, MRPL44, METTL2A, EBAG9, CNPY3, USP14, RPS6KC1, POLR3E, H4C12, CPQ, COG6, VWC2L, STK25, NRL, LDHA, WTAP, SOD2, LRRC59, FAAH, BRMS1L, UTP11, PTP4A2, WNT8A, EIF2B3, NME1-NME2,
NME1, HEMK2, HEBP2, BCO1, SLC25A10, CCNL1, RAB5IF, MLLT1, DDX18, NRSN1, NPRL2, CYB561D2, PHF20, SST, HOXB8, TIGD1, EIF4E2, ZNF764, NBPF1, TMEM186, PMM2, KDM1A, SF3A3, PAFAH2, ABCA3,
ZNF292, DCLRE1C, ACAD9, SAYSD1, ALKBH2, OXA1L, NID1, LATS1, ZNF829, ZNF568, LRP2BP, DCP1A, ANKRD37, NEURL2, NAT10, CTSA, SLBP, MTFMT, MIA2, HSPE1-MOB4, HSPE1, HSPD1, DDX1, CASC3, ZNF219,
CCDC107, AKAP10, MFF, HDAC4, GPR180, ZCCHC7, SCAND1, PGBD5, GTF3C3, RBM45, MARCHF4, HBS1L, HSP90AA1, ARFGEF2, ANKAR, DCAF11, LPAR3, SCAPER, MYH7B, GSS, ESYT3, BCL7B, RMND1, DCPH1, ADA,
TBL3, NOL7, SURF6, EFCAB13, COMMD1, CCT4, TMEM242, NOP14, GRK4, G6PC3, CUTA, POLE4, LOC110384692, C4B_2, C4B, C4A, SPRYD4, VPS29, RAD9B, TM9SF1, TBC1D15, SLC25A21, VPS16, RNASEH1, PCED1A,
H4C11, BAIAP2, PSMD3, EXOC2, TMX3, RBM18, MRRF, CCDC102B, BMS1, LTBR, TUBA1B, SNRPB, TOMM34, CPPED1, IDH3B, FUS, RPTOR, GINS3, DHX8, CMTR2, CCT2, SGTA, SACK1D, DCAF8, CLU,
PIP4P1, IFI44L, ESCO1, USP4, SNX17, EIF2B4, DPY30, TPD52L2, POLR1B, PDRG1, PPP4R3B, NCKAP1L, RMND5A, RIOK2, TPH2, ABCF1, TMEM230, SLC45A4, POLG, ZSCAN30, ZNF425, ZNF398, ZFPM1, ITFG2, AAR2,
TBX3, CLK1, FITM2, EPB41L4B, AGMAT, TCFL5, SCFD1, NUDT15, MRPS15, GINS1, DHX40, LTV1, FRA10AC1, CCNC, ANGPTL6, VTA1, NMBR, MTIF2, ENOSF1, SUPT3H, METTL9, CNTRL, CHGA, CCDC83, C5,
DSTYK, PSMF1, PSMD9, KLHL20, KHDRBS1, HPD, DPY19L4, COX16, TMEM101, STAM2, PC, TTPAL, RNF187, PDCD2L, PPP1R3C, ENO1, DCPS, NME6, HNRNPDL, GTF2H2C_2, GTF2H2, ENOPH1, CNPPD1, SRSF2, MFSD11,
EXD1, CHP1, ATP5MC2, ZNFX1, PALB2, GPCPD1, DCTN5, VRK2, PTGES3, MSL2, PRPF6, PRORP, PPP2R3C, PBLD, OLA1, HNRNPH3, CACYBP, SMG1, INTS2, AP1G2, WDR70, INTS12, GSTCD, THNSL1, DBI,
C2orf76, UQCC1, PHF3, AKAP11, DHRS4L1, ZNF391, THOC3, NUDT3, PEX3, ADAT2, ZCCHC3, PSMD8, NDUFAF5, ESF1, EPM2A, NLE1, NDUFS3, NDUFA12, MTHFD2, KBTBD4, CCDC88A, B3GAT3, AIP, ZNF233, NHLRC1,
MRPS23, KAT8, AP3B2, XRN2, TXNDC15, EZH1, PSMD7, DYRK3, WDR33, TRIM15, SNRPB2, CIAO2B, CES2, CIMIP6, NCOA3, GOSR2, SVOP, SLC25A36, CYP20A1, IFT38, ANK1, TEX14, RPS21, RAD51C, NUBP1,
KANK1, FBXL17, CHEK1, TOMM22, TMEM106B, NFATC4, NAGK, MRPL45, CBFA2T2, RANBP2, IFNAR1, CCDC30, ZBTB9, SF3B6, NUF2, FBXO33, FAM228B, ARL6IP1, RAMAC, MTHFD1, HECTD1, GMCL1, COPS6, AMZ2, MTHFS,
ITPR1, GALK2, EEF2K, DNAJC11, DDIT4, CDK5RAP3, SLC3A2, NSG2, ITGB3BP, EFCAB7, CSE1L, CCDC43, ZKSCAN8, UBAP2L, SPNS1, NUP62, NR1D1, NDUFAB1, IL4I1, DBP, DAGLB, CSTF1, LTAP1, AURKA, ATF5,
RPL27, PTDSS1, MTERF3, GORASP2, PLD6, NSFL1C, H4C3, APMAP, TRIP4, DMAP1, COMMD9, REX1BD, NOB1, NANP, MTF2, CERS6, ZC3H7A, XYLB, MARCHF7, EBPL, C19orf53, RPL23, DHRS4, MDP1, SMC3,
SCAMP5, H4C15, H4C14, CEBPZ, C16orf46, SEZ6, NAGPA, FANCA, C18orf32, AHCY, WDR74, RGPD8, RGPD5, PHF1, NOLC1, TSEN54, TIPIN, TCAIM, MRPL58, CASKIN2, ZC3H6, WASHC4, RWDD1, PTPRA, CRBN,
ALG1, THUMPD3, SLC22A4, NOP9, MAPK8, FAM133B, DNAH14, DIABLO, DHRS1, AKR1A1, SRP68, SRSF1, PM20D2, NCK1, EAPP, ATP6V1C1, GBA1, ARFGAP3, TBC1D13, RPS10-NUDT3, RPS10, PCBP2, MAPKAPK3, CISH, CHMP3,
USP40, TOB2, TACO1, RBM12, GPN1, CPNE1, CCDC121, ADISSP, C14orf119, ACIN1, TRDMT1, PIGF, CRIPT, CEP295, ANO10, ABHD5, AARS2, ZFP37, TOMM5, PRR3, NAE1, LAMTOR5, GNL1, COG7, ZSCAN12,
ZNF184, VARS2, PREPL, LUC7L2, EIF2S2, EIF1AD, CAMKMT, CALM2, BANF1, ABT1, SLC35B1, RTF2, OSBPL8, NHEJ1, FUCA2, ATIC, WFDC3, WDR35, IFT56, SRP54, UQCC5, SEC23A, PEDS1-UBE2V1, PEDS1, NUP205,
NFKBIA, MRPL3, DNTTIP1, DDX19A, VPS33A, SIRT5, MRPL53, MIPOL1, GNPDA2, EXOSC6, XKR9, POLR3G, MZT1, MBLAC2, LACTB2, FAM120B, DUS3L, DCAF10, CISD1, CHMP4A, BORA, AGTPBP1, ZBTB45, TRMT61B, TMEM248,
STK4, PLS1, PCIF1, LRRC58, FRG1, UGP2, ST8SIA1, WDR45B, SRSF6, MANBAL, DDX56, B2M, ZDHHC17, SLC36A1, NABP1, MRPL17, EFTUD2, CDK4, DNAAF19, UBE2D3, TRAPPC6B, SSH2, SEC14L1, SDC4, PRKN,
PACRG, P4HA1, CISD2, AP3S1, MLH3, DAD1, CDC73, C7orf25, ROMO1, OPA1, NFS1, GEMIN2, ZNF214, TRMO, TM9SF4, TGOLN2, RBL1, NLRP14, MCM6, GID8, DIDO1, COCH, AGPS, ADPRS, TUBD1,
RPS6KB1, GALNTL5, EIF3G, C5orf24, ATXN1L, ATP6V1B2, ATAD2B, SCAF11, RPL37A, SLC35F5, POP7, PDP2, EMC9, EIF3CL, EIF3C, DDX46, ZNF133, UBOX5, TBCB, RPL38, RIF1, POLR2I, PNPO, PDCL3, KRI1,
FASTKD5, ENTPD6, EFHD1, CYTH1, AP5S1, ZNF473, VRK3, NPDC1, IARS1, FBXO4, SLC38A1, PRKRA, PJVK, GDAP1, DRC2, AQR, ZNF773, VWA7, UCKL1, SDR39U1, PABPN1, MED31, TSLIG3A, C17orf100, SAE1,
RAD52, PNPT1, C6orf89, TRPC4AP, RETSAT, PFDN4, NGDN, ETFDH, CENPS-CORT, CENPS, CD2AP, C4orf46, SF3B5, RPL10A, NUP54, IST1, CCDC59, MST1, KIAA1586, ZC3H15, UBR2, TTC28, TRIM46, RPS15, PDAP1,
NSRP1, NAA20, KRTCAP2, BUD31, AP3B1, TXLNA, SNRPD1, PPARD, NUS1, NOTCH2NLC, MORN2, G2E3, EDEM2, DHX57, ALG10B, ADAM17, TMEM179B, TMA16, RPL12, RHOB, LRSAM1, ITGAV, CITED2, ARMC5, ACTR3,
NET1, MAP2K2, HINT3, FAAP20, ABRAXAS1, ZSWIM7, TTC19, TIMM21, SDHAF4, FBXO15, DNTTIP2, COPS7A, ZNF205, TRMU, SRPK1, SGO2, MAT2A, KCTD5, ELOVL1, PEX39, ANAPC1, ZNF180, TRMT6, RMDN2, PCK2,
MCM8, GTF2H2C, DDX39B, TTLL4, SUPT7L, SLC4A1AP, NUFIP2, MRPL38, DYNLL1, YTHDF1, TNFRSF21, SLC25A19, GFPT1, GCA, GATAD2A, ACYP2, UGGT1, SNF8, SLX1B, SLX1A, SLC35A3, SIRT1, KNOP1, HUS1, ERLEC1,
CTNNB1, COPS7B, BOLA2B, BOLA2, ASB3, ZNF2, CFAP298-TCP10L, CFAP298, CBX1, ZNF248, TAF7, RABL2B, DUS2, DDX28, AK2, WDR4, SMIM26, NAPB, KANSL1, HIRIP3, HARS2, HARS1, EXOC6B, CEP131, CDC5L,
ABCB6, THADA, SETD6, RPL36, RARS1, RAD50, PFN4, METTL3, GHDC, FAM177A1, CX3CL1, CRNKL1, CFAP61, CCAR2, USP42, TMEM169, TAP2, SEC62, PIKFYVE, PECR, HAL, ABCC10, TSGA10, TRIAP1, SSBP1,
PIGU, PDPR, NARF, MRPL19, MRPL16, C2orf15, ZNF335, TOR1AIP1, TBC1D32, SNRNP25, SMG8, PSME3, POLR3K, LCLAT1, DNMT3A, ARLN, SSNA1, KDM4C, DMD, CWC25, COPS8, CNEP1R1, CBS, ANKEF1, ANAPC2,
TRA2B, PPM1H, POT1, HAUS4, FBXO5, CLEC16A, ANAPC10, ABCE1, SUMF1, SEC23B, RGPD6, PYCR1, NXF1, NUP153, MSH2, BUD13, UTP18, TMEM106C, RALGAPB, PSMD6, PDS5A, PDE7A, MFAP3, MBTD1, KBTBD7,
HMGA1, FAM114A2, SPAG16, SLC25A13, NOL11, EIF3D, DLGAP4, CCDC66, CAMTA1, ASAH2B, ZNF621, TSLIG1, DYNLT2, RBBP4, NCOA5, MEMO1, LAMP1, FOXRED2, ERMARD, DUSP11, ZNG1E, RPP40, NCAPG, MPI, GNL2,
CTR9, CSNK2A1, ABHD17A, ZNF501, ZNF343, STEAP1, SOS1, PPP4R3A, NFATC3, NECAB3, MTMR2, LSM2, EPRS1, DCLRE1B, AP4B1, YARS1, S100PBP, NUP107, MRNIP, FASTKD4, PARL, EIF1, EEF1AKMT1, COQ9, CIAPIN1

Factor: ZNF510 (zinc finger protein 510)
